EPDR1 (Homo sapiens): relations recorded in MSigDB transcription factor motif sets

EPDR1 has its expression controlled by MYOD1; TCF3.